ribonucleoside triphosphate phosphatase activity
Candida albicans SC5314, Gene Ontology annotations

Catalysis of the reaction: a ribonucleoside triphosphate + H2O = a ribonucleoside diphosphate + H+ + phosphate.

Identifier: GO:0017111
Synonyms: NTPase activity
Parent terms: is a pyrophosphatase activity
Child terms with annotated genes: GTPase activity (69); ATP hydrolysis activity (130)
Aspect: molecular function
Evidence codes: IBA biological aspect of ancestor; IDA direct assay

Genes annotated directly (4):
- CAALFM_C405980CA (nucleotide diphosphatase/phosphodiesterase): enables, IBA
- CAALFM_C406230CA (apyrase): enables, IBA
- CDR1 (ATP-binding cassette multidrug transporter): enables, IDA PMID:12962507; IDA PMID:16475832
- GDA1 (guanosine diphosphatase): enables, IBA

Further genes annotated to more specific terms (191):
ADP1, AFG1, ARF1, ARF3, ARL3, ATM1, BMS1, BRN1, CAALFM_C102100WA, CAALFM_C102380CA, CAALFM_C102760WA, CAALFM_C103260WA, CAALFM_C103360WA, CAALFM_C107050CA, CAALFM_C107470CA, CAALFM_C107480CA, CAALFM_C109810WA, CAALFM_C113060CA, CAALFM_C113270WA, CAALFM_C200820WA, CAALFM_C202490CA, CAALFM_C208740WA, CAALFM_C305360CA, CAALFM_C402780WA, CAALFM_C406430CA,
CAALFM_C406790WA, CAALFM_C406910WA, CAALFM_C502020CA, CAALFM_C504640CA, CAALFM_C504900CA, CAALFM_C602230WA, CAALFM_C604450WA, CAALFM_C702460CA, CAALFM_C704260WA, CAALFM_CR01630CA, CAALFM_CR03180WA, CAALFM_CR03640CA, CAALFM_CR05970CA, CAALFM_CR06520CA, CAALFM_CR06680CA, CAALFM_CR08200CA, CAALFM_CR08590WA, CAF16, CAG1, CCC2, CCT2, CCT3, CCT5, CCT6, CCT7,
CCT8, CDC10, CDC11, CDC12, CDC3, CDC42, CDC47, CDC48, CDC54, CDR11, CDR2, CDR4, CEF3, CET1, CRL1, CRP1, CTF18, DLH1, DNF1, DNF2, DNF3, DNM1, DRG1, DRS2, DYN1,
EFT2, ELF1, ENA2, ENA21, FZO1, GCD11, GCN20, GEM1, GPA2, GSP1, GTR1, HSP104, HSP70, HSP78, HSP90, HST6, INO80, KAR2, KAR3, KIP2, KIP3, KIP4, LHS1, MCM6, MDL2,
MDN1, MDR1, MEF2, MGM1, MLH1, MLH3, MLT1, MODF, MSI3, MTG1, MTG2, NAG6, NEO1, NOG1, PEX1, PEX6, PIF1, PIM1, PMA1, PMC1, PMR1, PMS1, PR26, PXA1, PXA2,
RAC1, RAD51, RAS1, RAS2, RFC1, RFC2, RFC4, RFC5, RHB1, RHO1, RHO2, RHO3, RIA1, RIX7, RLI1, ROA1, RPT1, RPT4, RPT5, RPT6, RSR1, RVB1, RVB2, SAR1, SEC18,
SEC4, SEP7, SMC1, SMC6, SNQ2, SNU114, SPF1, SPR28, SPR3, SRP101, SRP54, SSA2, SSB1, SSC1, SSQ1, SSZ1, SUP35, SWR1, TCP1, TEF1, TEF2, TEM1, TFP1, TSR1, VIP1,
VPS1, VPS21, VPS4, YBN5, YCF1, YCG1, YCS4, YME1, YOR1, YPT1, YPT31, YPT52, YPT53, YPT7, YPT72, YTA6
